# mat2b

Organism: Homo sapiens
Source: Harmonizome dataset GeneRIF Biological Term Annotations
Set type: biological term
Association: gene-biological term associations from literature-supported statements describing functions of genes
Measurement: association by literature curation

methionine adenosyltransferase II, beta. The protein encoded by this gene belongs to the methionine adenosyltransferase (MAT) family. MAT catalyzes the biosynthesis of S-adenosylmethionine from methionine and ATP. This protein is the regulatory beta subunit of MAT. Alternative splicing results in multiple transcript variants encoding different isoforms. [provided by RefSeq, Nov 2012] (NCBI Entrez Gene Database, 27430)

Genes (6):
ELAVL1, MAT1A, MAT2A, SIRT1, MAT2B, GIT1
